Organism: Canis lupus familiaris
Source: miRDB v6.0
Method: targets predicted by MirTarget, scored from 50 to 100; a score above 80 is most likely real

Predicted targets, score 80 to 90 (40):
- APLP2 (amyloid beta precursor like protein 2)
- ASAP2 (ArfGAP with SH3 domain, ankyrin repeat and PH domain 2)
- ASPN (asporin)
- ATP8B1 (ATPase phospholipid transporting 8B1)
- AZIN1 (antizyme inhibitor 1)
- BNIP2 (BCL2 interacting protein 2)
- CALCOCO1 (calcium binding and coiled-coil domain 1)
- CDK14 (cyclin dependent kinase 14)
- DDX60 (DExD/H-box helicase 60)
- ELK3 (ETS transcription factor ELK3)
- ELOC (elongin C)
- EVI5 (ecotropic viral integration site 5)
- FAM161A (FAM161 centrosomal protein A)
- FOSL2 (FOS like 2, AP-1 transcription factor subunit)
- GPM6A (glycoprotein M6A)
- GPR18 (G protein-coupled receptor 18)
- ILRUN (inflammation and lipid regulator with UBA-like and NBR1-like domains)
- KIAA1217 (KIAA1217)
- MAK (male germ cell associated kinase)
- MGST1 (microsomal glutathione S-transferase 1)
- MLLT11 (MLLT11 transcription factor 7 cofactor)
- MTMR10 (myotubularin related protein 10)
- NRL (neural retina leucine zipper)
- PCDH20 (protocadherin 20)
- RHOA (ras homolog family member A)
- RRP15 (ribosomal RNA processing 15 homolog)
- SEMA3C (semaphorin 3C)
- SLC2A13 (solute carrier family 2 member 13)
- SNX6 (sorting nexin 6)
- STXBP3 (syntaxin binding protein 3)
- TEAD1 (TEA domain transcription factor 1)
- TFG (trafficking from ER to golgi regulator)
- TRAPPC6B (trafficking protein particle complex subunit 6B)
- TRUB2 (TruB pseudouridine synthase family member 2)
- TUT7 (terminal uridylyl transferase 7)
- TXNIP (thioredoxin interacting protein)
- VPS37A (VPS37A subunit of ESCRT-I)
- WASHC4 (WASH complex subunit 4)
- ZNF146 (zinc finger protein 146)
- ZNF281 (zinc finger protein 281)

Predicted targets, score 90 to 100 (22):
- ACYP1 (acylphosphatase 1)
- ATP11C (ATPase phospholipid transporting 11C)
- BTG2 (BTG anti-proliferation factor 2)
- CNR1 (cannabinoid receptor 1)
- HOMER1 (homer scaffold protein 1)
- HSF5 (heat shock transcription factor 5)
- LHX9 (LIM homeobox 9)
- NLK (nemo like kinase)
- PDE10A (phosphodiesterase 10A)
- PDE4D (phosphodiesterase 4D)
- PPP4R4 (protein phosphatase 4 regulatory subunit 4)
- RAB11FIP3 (RAB11 family interacting protein 3)
- REPS2 (RALBP1 associated Eps domain containing 2)
- RHOD (ras homolog family member D)
- RRM2B (ribonucleotide reductase regulatory TP53 inducible subunit M2B)
- RUMY1 (regulator of UNG2 and MKLN1 interacting yippee protein 1)
- SIRT1 (sirtuin 1)
- SLC38A2 (solute carrier family 38 member 2)
- TMEM64 (transmembrane protein 64)
- TRIM63 (tripartite motif containing 63)
- TRMT11 (tRNA methyltransferase 11 homolog)
- YPEL4 (yippee like 4)

Transcript models since retired from RefSeq, score 80 or more (82):
- XM_003432249
- XM_003433475
- XM_005615530
- XM_005615565
- XM_005615566
- XM_005621919
- XM_005621922
- XM_005621925
- XM_005622275
- XM_005623670
- XM_005627842
- XM_005628493
- XM_005628495
- XM_005629935
- XM_005630352
- XM_005630353
- XM_005630354
- XM_005630355
- XM_005630356
- XM_005631964
- XM_005633682
- XM_005636944
- XM_005637106
- XM_005638152
- XM_005639374
- XM_005639575
- XM_005641885
- XM_014106766
- XM_014106773
- XM_014106774
- XM_014106775
- XM_014106784
- XM_014109179
- XM_014109360
- XM_014109892
- XM_014110283
- XM_014110660
- XM_014110679
- XM_014111703
- XM_014112830
- XM_014112833
- XM_014113092
- XM_014113096
- XM_014113099
- XM_014113107
- XM_014113109
- XM_014113112
- XM_014113785
- XM_014114488
- XM_014114489
- XM_014114493
- XM_014114500
- XM_014114504
- XM_014114788
- XM_014117392
- XM_014117558
- XM_014118509
- XM_014118946
- XM_014120136
- XM_014120346
- XM_014120421
- XM_014120621
- XM_014121726
- XM_014121728
- XM_014121733
- XM_014121740
- XM_014121742
- XM_014121754
- XM_014121757
- XM_014122601
- XM_014122602
- XM_014122603
- XM_014122604
- XM_536364
- XM_536491
- XM_540152
- XM_544974
- XM_545076
- XM_844487
- XM_845600
- XM_848788
- XM_857127

microRNA: cfa-miR-487a
